GO term: meiotic spindle midzone
Species: Candidozyma auris
Database: Gene Ontology annotations
Description: The area in the center of the meiotic spindle where the spindle microtubules from opposite poles overlap.
Identifier: GO:1990385
Parent terms: is a spindle midzone; part of meiotic spindle
Aspect: cellular component
Evidence codes: IEA electronic annotation

Genes annotated directly (1):
- B9J08_001348: located in, IEA
